Organism: Homo sapiens
Source: Harmonizome dataset GO Biological Process Annotations
Set type: biological process
Association: gene-biological process associations from curated gene annotations
Measurement: association by literature curation

Genes (181):
ABI1, ABL1, ACTB, ACTG1, ACTR2, ACTR3, ARPC1A, ARPC2, ARPC3, ARPC5, BAIAP2, BAX, BCAR1, BCL10, BCL2, BLK, BMX, BRK1, BTK, BTN3A1, C3AR1, C5AR1, CACNB3, CACNB4, CARD11,
CARMIL2, CD19, CD247, CD28, CD38, CD3D, CD3E, CD3G, CD4, CD79A, CD79B, CDC42, CFL1, CHUK, CR1, CR2, CRK, CSK, CTLA4, CYFIP2, DOCK1, ELMO1, ELMO2, ENAH, FCER1G,
FCGR1A, FCGR2A, FCGR3A, FCN1, FFAR2, FGR, FOXP3, FYB1, FYN, GATA3, GPLD1, GRAP2, GRB2, HCK, HLA-DPA1, HLA-DPB1, HLA-DQA2, HLA-DQB1, HLA-DQB2, HLA-DRA, HLA-DRB1, HLA-DRB3, HLA-DRB4, HLA-DRB5, HSP90AA1,
HSP90AB1, IKBKB, IKBKG, INPP5D, ITK, ITPR1, ITPR2, ITPR3, KLHL6, LAT, LAT2, LAX1, LCK, LCP2, LIME1, LIMK1, LYN, MALT1, MAP3K7, MAPK1, MAPK3, MEF2C, MICB, MNDA, MYH2,
MYO10, MYO1C, MYO1G, NCK1, NCKAP1, NCKAP1L, NCKIPSD, NFAM1, NFATC2, NFKB1, NFKBIA, PAG1, PAK1, PAK2, PAK3, PDE4B, PDE4D, PDPK1, PIK3CA, PIK3CB, PIK3CD, PIK3R1, PIK3R2, PLA2G6, PLCG1,
PLCG2, PLD2, PLEKHA1, PLPP4, PRKCB, PRKCD, PRKCE, PRKCQ, PRKD2, PSEN1, PSEN2, PTEN, PTK2, PTPN6, PTPRC, RAC1, RBCK1, RELA, RFTN1, RIPK2, RNF31, RPS27A, SH2B2, SKAP1, SLA2,
SPG21, SRC, STK11, STOML2, SYK, TAB2, TEC, THEMIS, THEMIS2, THY1, TLR2, TNFRSF21, TRAF6, TRAT1, TXK, UBA52, UBB, UBC, UBE2N, VASP, VAV1, VAV2, VAV3, WAS, WASF2,
WASL, WIPF1, WIPF2, WIPF3, YES1, ZAP70

Set: immune response-activating cell surface receptor signaling pathway
A series of molecular signals initiated by the binding of an extracellular ligand to a receptor on the surface of a cell capable of activating or perpetuating an immune response. (Gene Ontology, GO_0002429)
Link: http://amigo.geneontology.org/amigo/term/GO:0002429
